Disease: syndactyly type 5
Species: Mus musculus
Database: Alliance of Genome Resources disease annotations
Description: A syndactyly characterized by postaxial syndactyly of the hands and feet associated with metacarpal and metatarsal fusion typically affecting the 4th and 5th or the 3rd and 4th digits that has material basis in heterozygous mutation in the HOXD13 gene on chromosome 2q31.1.
Identifier: DOID:0111819
Synonyms: SDTY5; syndactyly type V; syndactyly with associated metacarpal and metatarsal fusion; syndactyly with metacarpal and metatarsal fusion
Parent terms: is a autosomal dominant disease; is a syndactyly
Evidence codes: IEA electronic annotation

Associated genes (1):
- Hoxd13 (homeobox D13): implicated via orthology, IEA based on HOXD13 (Hsa)
